# transmembrane phosphate ion transport from cytosol to vacuole

Organism: Arabidopsis thaliana
Source: Gene Ontology annotations
Aspect: biological process
Evidence codes: IBA biological aspect of ancestor; IDA direct assay; IGI genetic interaction; IMP mutant phenotype

The directed movement of phosphate ions from the cytosol across the vacuolar membrane and into the vacuolar lumen.

Genes annotated directly (3):
- AT1G63010 (Major Facilitator Superfamily with SPX (SYG1/Pho81/XPR1) domain-containing protein): acts upstream of or within, IDA PMID:26554016; IGI with AT4G11810, AT4G22990 PMID:27029856 | involved in, IBA
- AT4G11810 (Major Facilitator Superfamily with SPX (SYG1/Pho81/XPR1) domain-containing protein): acts upstream of or within, IGI with AT1G63010, AT4G22990 PMID:27029856 | involved in, IBA
- AT4G22990 (Major Facilitator Superfamily with SPX (SYG1/Pho81/XPR1) domain-containing protein): acts upstream of or within, IGI with AT1G63010, AT4G11810 PMID:27029856; IMP PMID:27029856 | involved in, IBA

Identifier: GO:1905011
Parent terms: is a vacuolar transmembrane transport; is a phosphate ion transmembrane transport
